# presynaptic membrane

Organism: Homo sapiens
Source: Harmonizome dataset COMPARTMENTS Curated Protein Localization Evidence Scores
Set type: cellular component
Association: protein-cellular component associations by integrating evidence from manual literature curation
Measurement: association by literature curation

A specialized area of membrane of the axon terminal that faces the plasma membrane of the neuron or muscle fiber with which the axon terminal establishes a synaptic junction; many synaptic junctions exhibit structural presynaptic characteristics, such as conical, electron-dense internal protrusions, that distinguish it from the remainder of the axon plasma membrane. (Gene Ontology, GO_0042734)

Genes (44):
PCDH8, PICK1, ERC1, SNCAIP, NRXN1, PDE2A, ERC2, RIMS1, SNAP25, CNTNAP4, ADGRL1, PI4K2A, GPER1, GRM7, GRM6, GRM4, GRM2, GRM3, PICALM, UNC13A, ACHE, GRM8, CASK, GRIK5, NPTN,
GRIK1, GRIK2, GRIK3, GRIK4, L1CAM, SYT1, FOSL1, SYP, KCTD12, GABBR1, KCTD16, SNPH, CHRNA7, CADPS2, GRIN2A, ADORA1, MPP4, CHRFAM7A, P2RX2
